external sensory organ precursor cell
Drosophila melanogaster, FlyBase phenotype annotations (phenotypic class, or the anatomical structure affected)

Precursor cell that gives rise to at least one cell of an external sensory organ.

Identifier: FBbt:00005164
Parent terms: is a peripheral sensory precursor cell
Child terms with annotated genes: external sensory organ precursor cell I (9); external sensory organ precursor cell IIa (11); external sensory organ precursor cell IIb (12); external sensory organ precursor cell IIIb (2)

Genes whose perturbation gives this phenotype (20):
- Elp3 (Elongator complex protein 3): Elp3<Δ4> (somatic clone) PMID:36302967
- sgg (shaggy): sgg<1> (somatic clone) PMID:2004417
- shrb (shrub): shrb<GFP.KI> (P-stage) PMID:37226981
- l(2)gd1 (lethal (2) giant discs 1): l(2)gd1<08> (somatic clone) PMID:17084357
- N (Notch): N<l1N-ts1> PMID:11262238; N<l1N-ts1> (embryonic stage, temperature conditional) PMID:28306050; N<55e11> (embryonic stage) PMID:28306050
- H (Hairless): H<mutNLS3> (larval stage) PMID:31326540; H<attP> (larval stage) PMID:31326540
- bib (big brain): bib<III9-5> (embryonic stage) PMID:28306050
- RhoGEF3 (Rho guanine nucleotide exchange factor 3): RhoGEF3<KO> PMID:29101098
- tup (tailup): tup<d03613> (increased number) PMID:16259974
- Sulf1 (Sulfated): Sulf1<ΔP1> (increased number, third instar larval stage) PMID:20637191
- neur (neuralized): neur<KX9> (ectopic) PMID:28306050
- Notum (notum): Notum<3> (ectopic, somatic clone) PMID:12015973
- sca (scabrous): sca<BP2> (ectopic) PMID:11784069
- Delta (delta): Delta<6B> (embryonic stage) PMID:28306050; Delta<9P> (embryonic stage) PMID:28306050
- amx (almondex): amx<1> (embryonic stage) PMID:28306050
- Fas2 (Fasciclin 2): Fas2<EB112> (somatic clone, increased number) PMID:19141676
- mam (mastermind): mam<31> (embryonic stage) PMID:28306050; mam<23> (embryonic stage) PMID:28306050
- meru (meru): meru<1> (pupal stage) PMID:28665270
- E(spl)m8-HLH (Enhancer of split m8, helix-loop-helix): E(spl)m8-HLH<Sm.gypsy\su(Hw)BR-430> PMID:15975935
- CtBP (C-terminal Binding Protein): CtBP<03463> (larval stage, increased number) PMID:18992810

Further genes annotated to more specific terms (17):
Sec5, dsh, spdo, CRMP, par-6, mud, sens, Arpc1, numb, temp, fz, Arp3, ttk, AP-2alpha, dlg1, WASp, dap
